Organism: Homo sapiens
Source: ChEA3, Enrichr query co-occurrence library
Content: the 300 genes that most often appear with the factor in gene lists submitted for enrichment analysis

Co-occurring genes (298):
NCOA3, EGR1, BHLHE40, MEIS2, LRIG1, MEIS1, SERPINB8, AURKB, FOS, PXDN, PBX1, MEF2C, DPYSL2, JUN, VIM, VCAN, HOOK2, RGS2, KLF6, ID2, CDKN1A, NFIB, ZFHX3, THBS1, PRNP,
CCND1, SOX4, ITM2C, TXNIP, HHAT, NFIA, SGK1, TRAF3, TCF7L2, NR2F2, PHLDA1, DUSP6, DDR2, MYC, ATP1B1, ALCAM, CDK6, EPHA4, KLF4, PKN1, NRP1, BTG2, EFNB2, CXCR4, CITED2,
CADM1, SMIM29, FOXP1, DDIT4, ZMIZ1, PTP4A3, CDH2, DPYSL3, SERPINE2, TPM1, RHOBTB3, TLE4, CTDSP2, ID3, CELSR1, DUSP12, IGFBP5, ADM, RRM2, ETS1, NREP, TGFBI, CHEK2, CHD6, PDPK1,
ABCA1, TNC, MAFB, NFIX, BCL11A, CYP1B1, CELF2, FZD9, ENC1, HOOK1, CD44, PMEPA1, ARL4C, PLPP3, FN1, LGALS1, NR4A2, TOP2A, SSBP2, SULF2, JARID2, NELL2, GNPDA1, ZFP36L1, PLPPR3,
NRIP1, RUNX1T1, EZH2, RHOB, LPAR1, EBF1, EPAS1, ROBO1, CEMIP2, KLF9, FLNB, CA2, ATF3, ETV1, IGFBP3, ZEB2, PDGFRA, DLEC1, GSN, IGF1R, COL5A1, COLEC11, CCND2, AP1S2, FANCA,
PRKCSH, ANXA1, NAV2, NDRG1, ADGRL2, PIK3R1, BASP1, BAMBI, LMO4, LEF1, PCDH7, PITRM1, JAG1, CAMK2N1, BTG1, CENPF, ID1, HIVEP2, ARID5B, NIBAN1, SMARCA2, RXRA, MT2A, HEY1, PCDHB16,
LPP, AUTS2, SPARC, PALLD, TCF12, RORA, MN1, CAV1, TSC22D1, ATXN1, PRSS23, INSIG1, ETV5, GJA1, NR2F1, RND3, EFNA5, AKT3, CCN1, SLC38A1, NUAK1, CEBPB, RAB31, MYH10, SEMA3C,
SOCS2, TRPS1, DHRS3, ZBTB20, APP, CCN2, DNPEP, VEGFA, FOSL2, EFNA2, BNC2, LAMC1, COL1A1, RARB, IVNS1ABP, PIGU, SLIT2, MKI67, IRS2, MRTFA, TOX, MGLL, CHST15, HMGB2, MARCKS,
SMAD3, DCLK1, HSPB1, CACNA1A, PSD3, ACTA2, NR3C1, OLFM1, GRB10, CXXC5, PXMP2, ADAMTS1, CRIM1, PKIA, MMD, FLRT3, BACH2, HMGCS1, MAF, FOXO1, CSRP2, GATD3, SATB1, MYCBP2, PRKCA,
ID4, DUSP5, MAP1B, TIMP2, PLXNA2, RBMS1, CD82, PLXNC1, GLI3, AHNAK, STAT1, MPPED2, TRIB2, PRDM1, SOX9, JUNB, GUCY1A1, TGFBR3, TFRC, SLC2A1, MTSS1, TNS3, NEDD4L, ENAH, DUSP4,
POLR1G, TENT5A, FRMD6, LONP1, ZFHX4, NBEA, FABP5P1, NR4A3, NETO2, CDK1, PLK2, ZFP36L2, COL5A2, TNS1, SPRY2, IGFBP2, CCNA2, SPRY1, BCL2, TUBA1A, DCBLD2, CDC42EP3, PTN, ACSL1, ANTXR2,
FADS1, RAI14, SMAD7, NAV1, TIMP3, CAMTA1, CUX1, STC2, OSER1, ZEB1, BCAT1, BMP7, ANXA2, GNG2, FZD7, CFH, EGR2, FOXP2, KCNMA1, TRIB1, IGFBP7, ACKR3, NOTCH1

Transcription factor: PBX3 (PBX homeobox 3)
